# negative regulation of developmental process

Organism: Canis lupus familiaris
Source: Gene Ontology annotations
Aspect: biological process
Further genes annotated only to more specific terms: 346
Evidence codes: IEA electronic annotation

Any process that stops, prevents or reduces the rate or extent of development, the biological process whose specific outcome is the progression of an organism over time from an initial condition (e.g. a zygote, or a young adult) to a later condition (e.g. a multicellular animal or an aged adult).

Genes annotated directly: involved in, IEA (5):
- PTEN (phosphatase and tensin homolog)
- GSK3A (glycogen synthase kinase 3 alpha)
- GSK3B (glycogen synthase kinase 3 beta)
- SIRT2 (sirtuin 2)
- MECP2 (methyl-CpG binding protein 2)

Identifier: GO:0051093
Synonyms: down regulation of developmental process; down-regulation of developmental process; downregulation of developmental process
Parent terms: is a negative regulation of biological process; is a regulation of developmental process
Regulates: negatively regulates developmental process
Child terms with annotated genes: negative regulation of germinal center formation (2); negative regulation of Wnt signaling pathway involved in heart development (1); negative regulation of mitochondrial fusion (5); negative regulation of cell differentiation (255); negative regulation of epidermis development (4); negative regulation of isotype switching (1); negative regulation of embryonic development (1); negative regulation of muscle organ development (3); negative regulation of developmental growth (23); negative regulation of hair follicle development (1); negative regulation of nervous system development (40); negative regulation of blood vessel remodeling (1); negative regulation of dendritic spine development (3); negative regulation of cartilage development (9); negative regulation of biomineral tissue development (17); negative regulation of neuron projection regeneration (5); negative regulation of mesenchymal cell proliferation involved in ureter development (1); negative regulation of kidney development (2); negative regulation of mitochondrial fission (1); negative regulation of bone trabecula formation (1); negative regulation of cardiac chamber formation (1); negative regulation of vasculature development (53); negative regulation of muscle tissue development (3); negative regulation of bone development (1); negative regulation of adipose tissue development (4); negative regulation of morphogenesis of an epithelium (3); negative regulation of gonad development (1); negative regulation of metanephric S-shaped body morphogenesis (1); negative regulation of metanephric comma-shaped body morphogenesis (1); negative regulation of dendrite development (3); negative regulation of synapse maturation (2); negative regulation of mesoderm development (1); negative regulation of mesenchymal cell proliferation involved in lung development (1)
